# response to DNA damage checkpoint signaling

Organism: Rattus norvegicus
Source: Gene Ontology annotations
Aspect: biological process
Evidence codes: ISO sequence orthology; ISS sequence or structural similarity

A process that occurs in response to signals generated as a result of DNA damage checkpoint signaling.

Genes annotated directly (2):
- Smc1a (structural maintenance of chromosomes 1A): involved in, ISS; ISO
- Zmpste24 (zinc metallopeptidase STE24): acts upstream of or within, ISO

Further genes annotated to more specific terms (4):
- Eme1 (essential meiotic structure-specific endonuclease 1)
- Fbh1 (F-box DNA helicase 1)
- Mus81 (MUS81 structure-specific endonuclease subunit)
- Slx4 (SLX4 structure-specific endonuclease subunit)

Identifier: GO:0072423
Synonyms: DNA damage checkpoint effector process; response to signal involved in DNA damage checkpoint
Parent terms: is a response to DNA integrity checkpoint signaling
Child terms with annotated genes: response to intra-S DNA damage checkpoint signaling (4)
